# positive regulation of B cell chemotaxis

Organism: Canis lupus familiaris
Source: Gene Ontology annotations
Aspect: biological process
Evidence codes: IEA electronic annotation

Any process that activates or increases the frequency, rate or extent of B cell chemotaxis.

Genes annotated directly (1):
- PTK2B (protein tyrosine kinase 2 beta): involved in, IEA

Identifier: GO:2000538
Parent terms: is a positive regulation of lymphocyte chemotaxis; is a regulation of B cell chemotaxis
Regulates: positively regulates B cell chemotaxis
